Organism: Caenorhabditis elegans
Source: WormEnrichr library Coexpression Predicted GO Biological Process 2018
Set type: genes predicted for the term from their co-expression with genes already linked to it

Genes (200):
toca-1, vab-10, ddr-1, mig-6, syd-1, uig-1, sax-3, R09E10.5, klc-2, bicd-1, dpy-17, ccb-1, unc-33, sem-4, lin-10, unc-115, nsy-1, sup-12, grdn-1, ttx-1, syd-2, col-121, cbp-1, unc-2, dsh-1,
clec-78, che-2, unc-14, jnk-1, nab-1, unc-16, hbl-1, dpy-27, snf-1, lin-59, mig-15, aat-3, kal-1, egl-10, sdn-1, lrk-1, gldi-7, lgl-1, atf-2, mig-10, rrc-1, col-76, frm-3, dpy-23, gbb-1,
elks-1, F47G4.4, mapk-15, rpm-1, jac-1, bug-1, unc-104, unc-82, lam-2, C17H11.6, deb-1, ceh-48, unc-13, unc-86, egl-2, slt-1, efn-2, syg-2, cdh-3, cdh-4, dys-1, dgk-1, atg-2, pha-4, egl-30,
magi-1, zfp-1, tln-1, rgl-1, daf-19, smp-1, F10E7.9, crb-1, ebax-1, exc-7, cam-1, cls-3, unc-80, cnt-2, frm-2, ceh-6, che-3, gap-2, afd-1, plx-2, rbc-1, cst-2, egl-44, twk-11, mab-20,
chd-3, zfh-2, tol-1, egl-46, egl-19, pros-1, cwn-1, acy-3, ajm-1, unc-3, let-526, rhgf-2, kpc-1, lrp-2, hmr-1, hlb-1, jmjd-3.1, ftt-2, cpna-5, unc-68, sup-37, myrf-2, madd-2, cgef-1, cfz-2,
vab-3, gid-2, ccep-290, ceh-20, che-12, unc-70, nsy-4, ptp-3, zag-1, asd-2, syg-1, dlg-1, ldb-1, apa-2, cfi-1, sma-9, sma-1, unc-51, exc-5, unc-112, unc-5, unc-83, tub-2, sup-26, mec-8,
acy-1, shn-1, Y67D8C.9, B0198.3, ten-1, daf-3, dgn-1, zoo-1, lin-14, dpy-22, jph-1, stn-1, unc-10, dep-1, spc-1, lin-17, dre-1, coh-1, unc-41, aex-3, F14B4.1, ptrn-1, lrch-1, lad-2, atgp-1,
gpb-1, set-16, plc-1, unc-79, vab-1, gei-4, apl-1, unc-73, fmi-1, unc-36, F43B10.1, unc-18, ced-11, hst-3.2, blmp-1, unc-6, unc-44, sad-1, hif-1, slo-1, sdpn-1, col-99, pac-1, unc-53, alg-1

Set: dorsal/ventral axon guidance (GO:0033563)
